Gene list: Multiple mitochondrial dysfunctions syndrome type 2 ORPHA:401874
Species: Homo sapiens
Database: Enrichr library Orphanet Augmented 2021
Set type: genes associated with a disease
Resource: http://www.orphadata.org/

Genes (101):
- PSMG1 (proteasome assembly chaperone 1)
- MRPS16 (mitochondrial ribosomal protein S16)
- PSMD14 (proteasome 26S subunit, non-ATPase 14)
- COA6 (cytochrome c oxidase assembly factor 6)
- UQCRH (ubiquinol-cytochrome c reductase hinge protein)
- SNRPD1 (small nuclear ribonucleoprotein D1 polypeptide)
- UQCC5 (ubiquinol-cytochrome c reductase complex assembly factor 5)
- PDCD5 (programmed cell death 5)
- RPF2 (ribosome production factor 2 homolog)
- BOLA3 (bolA family member 3)
- MRPS17 (mitochondrial ribosomal protein S17)
- DPY30 (dpy-30 histone methyltransferase complex regulatory subunit)
- TIMM8B (translocase of inner mitochondrial membrane 8 homolog B)
- MRPS15 (mitochondrial ribosomal protein S15)
- STOML2 (stomatin like 2)
- UQCRQ (ubiquinol-cytochrome c reductase complex III subunit VII)
- PA2G4 (proliferation-associated 2G4)
- MRPS7 (mitochondrial ribosomal protein S7)
- SLIRP (SRA stem-loop interacting RNA binding protein)
- MRPL18 (mitochondrial ribosomal protein L18)
- SNRNP25 (small nuclear ribonucleoprotein U11/U12 subunit 25)
- POLR3K (RNA polymerase III subunit K)
- SSBP1 (single stranded DNA binding protein 1)
- MRPS33 (mitochondrial ribosomal protein S33)
- TACO1 (translational activator of cytochrome c oxidase I)
- PNO1 (partner of NOB1 homolog)
- SNRPE (small nuclear ribonucleoprotein polypeptide E)
- CYCS (cytochrome c, somatic)
- SNRPD2 (small nuclear ribonucleoprotein D2 polypeptide)
- CENPW (centromere protein W)
- CHCHD1 (coiled-coil-helix-coiled-coil-helix domain containing 1)
- HSPE1 (heat shock protein family E (Hsp10) member 1)
- GLRX3 (glutaredoxin 3)
- SNRPC (small nuclear ribonucleoprotein polypeptide C)
- CENPS (centromere protein S)
- MALSU1 (mitochondrial assembly of ribosomal large subunit 1)
- COX7A2 (cytochrome c oxidase subunit 7A2)
- COQ3 (coenzyme Q3, methyltransferase)
- NDUFB3 (NADH:ubiquinone oxidoreductase subunit B3)
- RPP40 (ribonuclease P/MRP subunit p40)
- MRPL11 (mitochondrial ribosomal protein L11)
- MRPL40 (mitochondrial ribosomal protein L40)
- ATP5MF (ATP synthase membrane subunit f)
- MRPS23 (mitochondrial ribosomal protein S23)
- CDKN3 (cyclin dependent kinase inhibitor 3)
- MRPL58 (mitochondrial ribosomal protein L58)
- TIMM17A (translocase of inner mitochondrial membrane 17A)
- TPRKB (TP53RK binding protein)
- MIX23 (mitochondrial matrix import factor 23)
- CHCHD4 (coiled-coil-helix-coiled-coil-helix domain containing 4)
- NUP37 (nucleoporin 37)
- METTL5 (methyltransferase 5, N6-adenosine)
- TIMM10 (translocase of inner mitochondrial membrane 10)
- LSM3 (LSM3 homolog, U6 small nuclear RNA and mRNA degradation associated)
- ATP5MC1 (ATP synthase membrane subunit c locus 1)
- PHB1 (prohibitin 1)
- RAN (RAN, member RAS oncogene family)
- RPL26L1 (ribosomal protein L26 like 1)
- C1QBP (complement C1q binding protein)
- UTP11 (UTP11 small subunit processome component)
- SNRPG (small nuclear ribonucleoprotein polypeptide G)
- MRPL14 (mitochondrial ribosomal protein L14)
- NDUFAF2 (NADH:ubiquinone oxidoreductase complex assembly factor 2)
- UBE2T (ubiquitin conjugating enzyme E2 T)
- ATP5MJ (ATP synthase membrane subunit j)
- MRPL21 (mitochondrial ribosomal protein L21)
- LSM5 (LSM5 homolog, U6 small nuclear RNA and mRNA degradation associated)
- CHAC2 (ChaC glutathione specific gamma-glutamylcyclotransferase 2)
- BRIX1 (biogenesis of ribosomes BRX1)
- TIPIN (TIMELESS interacting protein)
- ATP5MC3 (ATP synthase membrane subunit c locus 3)
- TOMM5 (translocase of outer mitochondrial membrane 5)
- GPN3 (GPN-loop GTPase 3)
- SNRPF (small nuclear ribonucleoprotein polypeptide F)
- MRTO4 (MRT4 homolog, ribosome maturation factor)
- PSMA2 (proteasome 20S subunit alpha 2)
- NOP16 (NOP16 nucleolar protein)
- PIN4 (peptidylprolyl cis/trans isomerase, NIMA-interacting 4)
- MRPL36 (mitochondrial ribosomal protein L36)
- MRPL3 (mitochondrial ribosomal protein L3)
- PSMB2 (proteasome 20S subunit beta 2)
- MRPS24 (mitochondrial ribosomal protein S24)
- EEF1E1 (eukaryotic translation elongation factor 1 epsilon 1)
- MRPL51 (mitochondrial ribosomal protein L51)
- MRPL47 (mitochondrial ribosomal protein L47)
- MRPL13 (mitochondrial ribosomal protein L13)
- TXNDC17 (thioredoxin domain containing 17)
- MRPL17 (mitochondrial ribosomal protein L17)
- TMEM14B (transmembrane protein 14B)
- EBNA1BP2 (EBNA1 binding protein 2)
- NDUFAB1 (NADH:ubiquinone oxidoreductase subunit AB1)
- NDUFS6 (NADH:ubiquinone oxidoreductase subunit S6)
- MRPL22 (mitochondrial ribosomal protein L22)
- MRPL37 (mitochondrial ribosomal protein L37)
- TIMM8A (translocase of inner mitochondrial membrane 8A)
- MRPL52 (mitochondrial ribosomal protein L52)
- NHP2 (NHP2 ribonucleoprotein)
- NME1 (NME/NM23 nucleoside diphosphate kinase 1)
- XTBD1 (XRN2 binding domain containing 1)
- AK6 (adenylate kinase 6)
- RPA3 (replication protein A3)
